negative regulation of photoreceptor cell differentiation
Mus musculus, Gene Ontology annotations

Any process that stops, prevents, or reduces the frequency, rate or extent of photoreceptor cell differentiation. An example of this process is found in Drosophila melanogaster.

Identifier: GO:0046533
Synonyms: down regulation of photoreceptor cell differentiation; down regulation of photoreceptor differentiation; down-regulation of photoreceptor cell differentiation; down-regulation of photoreceptor differentiation; downregulation of photoreceptor cell differentiation; downregulation of photoreceptor differentiation
Parent terms: is a negative regulation of neuron differentiation; is a regulation of photoreceptor cell differentiation; is a negative regulation of multicellular organismal process
Regulates: negatively regulates photoreceptor cell differentiation
Child terms with annotated genes: negative regulation of retinal cone cell fate commitment (1)
Aspect: biological process
Evidence codes: IDA direct assay; IGI genetic interaction; IMP mutant phenotype

Genes annotated directly (6):
- Dlx2 (distal-less homeobox 2): involved in, IMP PMID:21875655
- Sox8 (SRY (sex determining region Y)-box 8): acts upstream of or within, IGI with Sox9 (occurs in retina; negatively regulates photoreceptor cell differentiation) PMID:19490914
- Cntf (ciliary neurotrophic factor): acts upstream of or within, IDA (occurs in retina; negatively regulates photoreceptor cell differentiation) PMID:15207851
- Sox9 (SRY (sex determining region Y)-box 9): acts upstream of or within, IGI with Sox8 (occurs in retina; negatively regulates photoreceptor cell differentiation) PMID:19490914
- Dlx1 (distal-less homeobox 1): involved in, IMP PMID:21875655
- Notch1 (notch 1): acts upstream of or within, IMP (occurs in retina; negatively regulates photoreceptor cell differentiation) PMID:16452096

Further genes annotated to more specific terms (1):
- Casz1 (castor zinc finger 1)
